Organism: Homo sapiens
Source: Alliance of Genome Resources disease annotations
Evidence codes: IAGP association of genotype and phenotype

Associated genes (1):
- CDC6 (cell division cycle 6): implicated, IAGP

Disease: Meier-Gorlin syndrome 5
A Meier-Gorlin syndrome that has material basis in homozygous or compound heterozygous mutation in the CDC6 gene on chromosome 17q21.
Identifier: DOID:0080516
Synonyms: MGORS5
Parent terms: is a autosomal recessive disease; is a Meier-Gorlin syndrome
